Organism: Homo sapiens
Source: Harmonizome dataset Allen Brain Atlas Prenatal Human Brain Tissue Gene Expression Profiles
Set type: tissue
Association: gene-tissue associations by differential expression of gene across tissues
Measurement: gene expression by microarray

High expression (1143):
SCAI, LNX2, LINC00632, SLC5A4, COL24A1, IQCF5, ADGRG2, CHRM5, SI, WDCP, CAPN14, CLCN4, FA2H, NTS, LDHC, YARS2, RNF125, RP1L1, KISS1R, SSMEM1, RNF148, CNIH2, CCZ1, PROSER2, PDS5A,
XPNPEP1, MUC3B, MAGEA9, USP25, DCLK1, FOSL2, DHDDS, FAM177B, ERRFI1, RUBCNL, KLHL18, TARP, FBXL21P, PSMA1, PTPRA, PPAT, ABI2, SNAP25, SNRK, DYRK2, C8orf88, SULT1A3, KNG1, PRKCG, ABCF1,
AVL9, FBXO48, B3GALNT2, KIAA0319, AFM, PTPRN2, BNC1, DDX25, FAABTP, CACNG7, YIPF7, ARHGDIA, C1QTNF3, SLC6A15, PEX5L, FCRL3, GHRL, HOMER1, EML6, HINT3, GRHL3, CCN2, NCAPG2, ST20-AS1, OXCT1,
PDIK1L, LINC02908, ASNS, EPHA6, D2HGDH, SACK1E, PPP2R2A, ATP6V0E2-AS1, SNX25, ASMTL-AS1, MAGEH1, GABRG2, ZFYVE9, CHSY3, TMEM200A, COL22A1, NDST4, BCL11B, LOC100287704, DCSTAMP, ADGRG5, QPCT, TDRD10, LARP4B, PYROXD1,
WWP2, SYT4, OPCML, GAL3ST2, ABHD16B, HSPA4, LOC440434, CAV2, PACC1, KLHL17, GSKIP, FLVCR1, AK5, TRAF3, KIFAP3, KCNAB1, ZNF829, NCLN, ZNF215, GPD1L, HPCA, OSGIN2, BCL2L10, TRIM25, NRTN,
LOC100133211, KRT27, CCDC136, LINGO1, PANK2, SPHKAP, LRRC9, KCNJ5-AS1, JAKMIP1, TDRD3, SMC6, MAPKAPK5, CXADR, TRIM17, HCCS, FOXD4L4, UTP18, NOVA2, ACTR3, ERP44, ACBD3, TBC1D7, PTGER4, CEMIP2, HECTD1,
BTNL9, SEC24D, PAPSS1, KPNA1, CADPS2, ADAMTS16, PPP6R3, CHRNA9, METRNL, RPF2, RAC1, TRPC7, MPPE1, CDC42, MATR3, UBA5, PLEKHG5, GABRB2, TMOD4, RPL23AP64, HCN1, ITFG1, PIGG, RNF6, CFAP65,
YWHAG, U2SURP, AADAT, ACVR1C, NBN, SSH2, IL12RB2, TREH, PREP, TDRKH, CXADRP3, SHISA2, RCOR1, GPATCH2, EPB41L3, TSSK3, RAB11A, KLHL2, MTMR3, FLT3, ODF2L, GAPDHS, MCF2L-AS1, BHMT, CMTM4,
TNFRSF10D, FAM114A2, DGCR2, TBC1D32, ICAM4, UBE2K, IDH1, IL36A, NEAT1, SLC31A2, CNKSR2, ALG6, TMOD2, TACC2, RRP12, OR56B1, GGPS1, LOC442517, OR2D2, GUCA1A, C9orf40, AMACR, NIN, HS3ST2, MAP4K3,
S100A10, CUL2, PPP3CA, ARMC2, AKAIN1, MS4A13, HLA-DRB3, FAAP100, CCDC43, BTN3A1, FAM13C, POU3F1, ANKEF1, KCNS1, RCBTB2, LCE3B, PJA2, ANKRD20A5P, ATRIP, BBOF1, ZNF534, IGSF3, SOHLH2, HYCC1, TYW1,
IQCJ, SERPINE3, ZDHHC23, SHPK, LIG4, PLXNB3, ABHD17C, CNTN1, IFNL1, FBXO40, PLEKHM3, RGMA, RBMXL3, SETD3, RNF146, CCL28, TRPC4, PROK2, CCZ1B, VXN, ANAPC13, SS18L1, GALK2, ZNF514, RRAS2,
ADAM21, KIAA1671, ABHD18, SPMIP8, FAM135A, ZMYM2, LARS2, CAB39, HCG4, TAX1BP1, OR9G1, FASTKD1, STARD4, CHP2, RTN4IP1, APBA2, PRLHR, CMAS, SPMAP1, LINC01554, RGS7, EPS15, CAPN10, FH, HLA-DRB4,
USO1, PCMT1, PLEKHA2, ADAMTSL3, FKBP1A, TRAPPC9, UTY, ZNF573, TAF5, TM2D2, UGT2B15, LOC393078, WDR86-AS1, DCAF6, MFN1, C5orf34, BLOC1S2, VSTM4, SHTN1, TSPYL6, PSMD1, AIMP2, HMGCS1, KHDRBS2, PDHX,
EARS2, AGTPBP1, IGFBP3, ACTR3B, DNAJC10, RMDN2, SVOPL, SGPP1, TDO2, CDV3, NR4A3, TENT5B, FMN1, TTC9, CCN3, MRPL3, GNAI1, FAM171A1, PLGRKT, RXYLT1, SYCE3, TTC27, HMGCR, SNX27, RYR3,
SNX11, MMP23A, DENND6B, GFPT1, PPP3R2, WDR26, MXRA5, C2orf81, CNNM4, DDX43, GRK3, LOC402644, GRIA3, SKP1, SOBP, PTGR1, KIAA1549L, KCNK12, CBY3, SUPT3H, ADCY3, SCTR, PITPNB, CDC40, MRPL37,
FBXW10B, STX1A, GDPGP1, COG5, ARHGEF28, ME2, CYP27B1, TUSC3, HLA-DRB5, SLC25A4, TNFSF18, OR2K2, SLC2A14, DDX10P2, ABCE1, OR2AE1, EYS, HLA-DRB1, CNTNAP2, SLC25A26, RAVER2, APLF, DDX5, PCDH19, DYNLL1,
JAK2, POP4, DIAPH2, KLHL23, SMR3A, DNAJC16, TARS1, NIPSNAP3A, FLJ40288, RBP5, NIT2, ACVR1, ATP8B4, CSE1L, PRKCA, WFDC5, CPNE8, PNLDC1, UBE2QL1, TSPAN32, EREG, NUDT6, LDHA, BEST2, DKFZP434F142,
SEC22C, OR2AG1, ACSL1, TRIM37, ASTE1, RAD50, NEXMIF, CELF3, LOC283588, SQLE, GPR160, LOC401098, ZNF252P-AS1, CDC42SE2, MRPL18, EPHA5, ABHD17B, DCUN1D1, TOMM20, C3orf62, MAP3K7, HSDL1, NIPSNAP3B, NFE2L3P2, DYNC1H1,
TOMM70, ACTR3C, NDUFA9, CDK7, SCFD1, RALGPS2, ZC3H15, RIT2, TMEM215, RTN1, WFS1, ATIC, CASR, LINC00205, STRAP, AMN1, SERPINI1, FAM220A, LOC344382, LINC00852, NECAB1, CDC37L1, CNTNAP3, AQP10, CCDC90B,
WDR11, LONRF1, ANKRD20A8P, SLC25A2, SUN3, POTEI, EPCAM, VPS50, HYKK, PSD4, WDR41, MORF4, ACLY, MTRES1, CNR2, ACTR6, NME1, EGR2, GPR139, MAGED1, LINC00900, ENTPD3, GRID2IP, BTBD1, BCL2L1,
SEZ6L, PIK3CB, DRC11, DISP1, ETF1, EFCAB7, KIF2A, AMZ2, MSL3B, NOLC1, MTO1, ARFGEF1, AHR, FASN, WNT1, IDS, SERPINB9P1, PDE10A, RAD17, SYT1, LOC100288929, HIKESHI, PTPN9, ASB1, ANGPTL6,
SAFB2, TRDN, CRYM, ZNF883, DPT, PDHB, SSC4D, PCDHB2, PHF14, ETFA, FAM8A1, NCOA1, HIGD1A, ZNF146, FBXL2, CHRNA10, CHRNA5, NECTIN3, ITPKA, ANKRD42, KRTAP4-5, GGH, TRIM32, OR10R2, SRR,
HLCS, RRAGA, NDUFAF6, LOC100132005, ANKRD20A11P, KLK7, GLS2, SKIC8, CRACD, OR56A5, VILL, PSMD7, ANO5, ANKRD45, UVSSA, CDC42BPA, PROK1, YWHAB, VPS13A, ACAT1, DOK4, ARF4, SYT16, FBXO4, PRM3,
AGPS, TPM3P9, LYZL1, HTR1B, LRRTM1, ATXN10, DSTNP3, PPP4R4, CRYGA, RHOU, ST3GAL2, HENMT1, TMPRSS6, DCTN6, LCT, ARPC2, CYP2E1, CASP12, SIMC1, SAG, CCT6A, ATP6AP2, CSGALNACT2, CPSF4L, LY6G5C,
SH3RF1, CRYGD, SIRT1, PIK3CG, NAA60, SUSD1, LAMP3, GARS1, INSYN2A, WRNIP1, OXCT2, WDR77, PIANP, MORF4L2, ANKRD20A3P, AMPD2, ZNF473CR, PRKG2, TUBA3D, TIPRL, ACTR3BP2, MRO, STXBP5L, BTN3A3, CYGB,
SERTAD4, FAM110C, TP53BP1, MAN1A2, SANBR, LINC00598, OR6C2, TPM3, EXTL1, CALB1, ERLEC1P1, TBC1D8B, EXD3, RAPGEF2, CASC2, IBTK, ENOPH1, PLK2, PIM2, ZCCHC2, PLS1, GPRC5D, SMTNL2, SLC27A2, IARS2,
DMXL2, B4GALNT1, TDRD9, MYO5A, LCTL, LYPLAL1, PAN2, P2RY10, BHLHE22, NOP2, DDX21, DOK6, ARID4A, FBXW2, MAP7, DMRT1, LOC100132319, GOLGA1, LOC644563, ATR, MSH4, SH3BGR, RNF14, UST, SLC51B,
DYNC1I1, SLC4A2, IGF2R, ZNF746, DPYSL3, IMPG1, NSUN3, HSP90AA1, RBP4, PCDHAC1, GALNT18, EIF4E3, HPF1, MAOB, GABRA1, KCNG2, DAW1, FDCSP, SLBP, ARFGAP3, GBF1, RIGI, IDE, TOMM40L, FDXACB1,
KCNU1, SLC16A14, CPD, GRB2, ST6GALNAC5, MINDY3, CCDC190, PIK3CD, SLC22A16, LCOR, DYNC2LI1, NAAA, SLC43A1, NEK10, KRT39, VKORC1L1, ZNF18, FCN1, ADCYAP1, MORF4L1, GTF2E2, TMEFF1, NELL1, CAPN7, SLIT3,
FARSB, DUSP12, OR6K2, TEX29, RNASEH1, FEZF2, MGC45800, CHODL, DUSP5, GPN3, NIPA2, SCP2, CHMP7, KRT38, CCDC71, PRKAG2, SYNJ1, TERT, GDAP2, PCSK5, ZNF808, FAM124A, JAKMIP2, CAND1, RAPGEFL1,
TMEM74, LACTBL1, GIT1, CHRD, LINC01096, ABHD12B, GRM5, RARS1, ACSL4, SLC5A8, MST1L, SSTR5, NUBPL, RRAGC, TAF9, GABRQ, USP14, DRD2, ARPC1A, TCN1, BTRC, DNAL1, ARHGEF3, ZNF23, ARG2,
WSB2, SRP54, HPS3, ABCC10, SLITRK3, HSD17B7P2, NPTN, ZNF135, PSPC1, POU2AF1, CYTIP, CHRNB4, GPR37, NARS2, OTOP2, RUNX1T1, LOC284912, PHKB, GTF3C6, CNTNAP3P2, AIFM1, TSKS, CAPN6, GTF2A2, FSIP1,
FER, CFAP184, LOC400750, LRRC46, DNER, ARMH3, PTPRG, CACNB1, UBE2Q2, PTK2B, IDH3G, SPATS2, MAP2K1, DCAF4, CD55, PCDHGB6, SNHG28, ANKRD20A13P, RS1, ISCA1, AP2B1, SPG21, THBS3, APP, ANKMY2,
DRD5, ODF1, EXOC3L4, LOC220077, TUBB3, MSANTD2, FBXW12, COQ6, ATMIN, MED13, GABRA5, ROBO1, TAFA3, OR8J3, BTN1A1, KL, ULBP2, ZC3H7A, GREM2, P4HA2, NFE2L3, GLOD4, TATDN3, HIVEP2, PSMD6,
PPP2R5E, PTPRE, YY1P2, PRAM1, SUMO1P1, ABCA7, TSLIG3A, MAGEA8, KBTBD7, F11, FMNL1, DYNC1I2P1, PRKCB, LACTB, PLB1, TRIM64EP, WSCD2, CLTC, NPR3, PSMA5, MIR663AHG, SALL4, TRIM2, SLC35C1, PCDHB3,
CATSPERD, MAP2, FZD5, ATP8A2, WFDC2, TMEM167B, RHOH, NPVF, PTP4A1, RBSN, CHL1, SUCLA2, CACNA2D3, NCALD, PKP4, PDE1A, KARS1, AADACL4, UBE3C, MYO16, RPEL1, RPAP1, RARRES1, VEZT, KDM1B,
BRAP, NOM1, TIMM17A, RAB29, ACAD8, ATP2C1, LGI3, RIMKLB, GNPTAB, ZNF189, CTPS2, FAM149A, NPY5R, ANK3, HSPA8, SRRD, ALKAL2, TERF2IP, RASAL1, YWHAZ, MTUS2, ADISSP, ANKDD1A, KCTD4, B3GAT1,
FCSK, POTED, TOR1A, EXOC6, CYRIB, LRRC63, CNTN3, PRMT9, ZNF672, STIMATE, EGR4, DCUN1D5, HOOK1, SUMO1, LOC727916, CDIP1, RWDD4, MOCS2, PFKFB2, ARL14, MORC1, TIGD7, FOXR1, LOC644450, PLA2G4C,
KIF5C, ERG28, BLTP3B, NCOA6, LOC643923, EIF4H, GABRA3, CD5, PAGE5, STMN2, SEMA4A, ABCB4, EXOC1, PCDHGB1, ESYT2, TCP1, AKNAD1, HERC2, RGS2, NOX5, SDHCP2, NLGN1, NAF1, SLC35A2, PPP1R21,
PDCD5, AFG3L2, SLC22A12, TRIM24, FAM20C, PPEF1, RBM26, WASHC3, COG8, NFS1, CLIP1, ENOX1, SAMD3, SYNGAP1, NKRF, CHD5, DLEU7, PHAX, CATSPER3, B3GNT1, PSMC2, TRNT1, AKAP5, KCTD10, IL17C,
ZNF518B, BICD2, FAM182B, HMGN4, SARAF, CHRNB2, NYAP1, ATP6V0A1, TSPAN13, SHE, UAP1, SEMA4G, ECPAS, TBC1D19, PVT1, SLC25A16, CDK5, YIPF4, SH3GL3, ATP6V1D, FBXO3, ENOX2, YKT6, AHCTF1, SRD5A3,
DMGDH, PLPP2, GRIA2, CALHM6, FLJ37201, PXMP4, B3GALNT1, PSTK, MRGPRG-AS1, CLUH, MPV17L, CD1B, SNX6, ARRB1, MFSD6L, TSPEAR, RXRG, PCDHB13, GNAI3, OCA2, LIN7A, ACTRT2, CRTAM, ZNF420, AGXT2,
CBX3P2, KPTN, NUDT11, IPO11, BLID, CYP4F8, IRS1, NDUFB5, LAMTOR1, AP3S1, NOL9, TGM6, DYNC1I2, FAM131A, UCP1, SERF1A, SIAH1, MOCS3, CLIC5, CPSF6, KCND1, NUDC, LINC00626, ADPRHL1, IARS1,
HS6ST3, GCNT1, FBXL4, PRKCQ, SLIRP-OT1, KCNH3, SLC2A6, F2RL3, MLF1, EPHA7, SCRN3, NR1I2, KLF8, PPP1R2, OPA1, ITGA4, FRY, ANAPC7, LINC01599, LINC00938, GIT2, GLYATL1P4, PLXNA1, KLHL3, A4GNT,
NAE1, LEP, SMPD3, GADL1, WNK3, ACTG1, SELENOT, PSMD14, NEO1, SSBP1, TRADD, ZNF106, INSR, ARMC10, CCNYL1, ICA1, BOLL, POLR2B, MISO1, CLPSL1, COCH, KRTAP3-1, MRPL42P5, CYRIA, ELOC,
CDIPTOSP, B4GALT6, CAPN1, POLR3K, RAB6C, SLC9A1, SPIN1, LOC643997, MTOR, OTUB2, ECHDC1, LOC729722, DHX58, OR2D3, CFLAR, UBLCP1, ASCC3, GABPA

Low expression (455):
PTGR3, SAPCD2, ONECUT2, PLAG1, TP53I3, IKZF2, ANG, ARFIP1, DOK1, TIPARP, CAPS, STX16, SERF2, TAPT1, PBLD, ING3, BCAR3, TRAM2, GEMIN5, TMEM216, STAM2, SLC10A4, TESK2, GCLC, FIGNL2,
FKRP, KIAA0319L, MACROH2A2, CCDC57, CMC4, ELF1, DET1, OBI1, KLHL4, DCP1B, IRAK3, SPEN-AS1, SELENOK, LRP6, KLF12, H2AC20, ITGAE, SUPT4H1, TEF, ZNF780A, PHYH, CTDSP1, COL21A1, GARRE1, LOC100128398,
GATAD1, KHNYN, PRKD2, RNF130, ELF2, BICC1, SLC49A3, P2RY1, ACTA2, HMGB4, GPX7, CA5B, FCAMR, OFD1, BCL7C, PDE9A, GPR158, PTGIS, ZNF483, DDX52, RAB39A, IGIP, TSPAN9, ZNF619, ZMYM6,
SPAG4, TAGAP, NOXA1, CARMN, SLC25A37, KIAA1958, ZNF273, CHD6, STOM, PHB2, COX14, H2BC4, SCAF11, ABT1, GPR107, PDSS1, COA1, LOC283701, UHRF1, VPS37A, ST6GALNAC1, LOC554174, INVS, XAGE3, PFN4,
AP3B1, UNK, ACVR2B, H2BC7, ZFX, DNMT3B, HFM1, ZNF718, PTTG1IP, PRH1, ISOC2, ARID3A, TOB1, NUPR1, PCDH18, CASP5, FNBP1, FKBP5, SLC25A48, CD151, VMAC, IRX5, WFIKKN1, MGP, CENPQ,
KDR, ACY1, RHOJ, PIN4, LOC440311, RPS11, ZNF683, RGS12, RAB4A, P2RY13, ELOVL1, EFCAB11, GPX1P1, SAMD13, NXN, MIMS2, ST7L, RD3, MRPL22, KCNJ5, ERVMER34-1, DNAJC8, NKAIN3, CDC25A, GPX1,
ODAM, CHD7, REPIN1, FBP1, SLC9B1P1, OTC, ZNF480, HBM, ZNF395, ELAC1, VSIG10L, TMEM37, LACTB2, MTMR9LP, MYH15, LRRC23, FREM1, ROMO1, RMND1, KCNE4, SEC16B, UNCX, PCDHGA8, SEPHS1, SESN3,
RND2, TYSND1, ATP6V1G1, LRRC8A, RASSF8, CDYL, JUN, PLEKHA4, MPST, DIS3L2, LPO, TTR, MSX1, UNC119B, ADRA1B, AP1S2, CUX1, LOC100132705, NRM, TSEN15, GPR4, KCNA3, ARL5A, SLC25A21, PSME2,
H2BC13, ZFP3, BBX, NR0B2, TIMM9, GATA3, RNF168, THBS2, HAS2, NDUFA7, SLC2A10, HAUS5, H2AC6, MAFIP, CRNDE, PNRC1, FNDC11, H3C2, NOP14-AS1, STK10, METAP1D, YBEY, RPS19, DRD3, ABCC6,
CDO1, CATSPERE, RCCD1, KDM3A, CTAGE15, ZNF157, DTYMK, ARL6IP4, TSHZ1, L3HYPDH, DHRS11, SLC9A3-OT1, SHROOM3, RLBP1, PAAF1, IGHG2, P3H4, GRPEL1, TP53AIP1, NIPAL3, SSR3, TRMT10A, LRRN1, GDF2, TMEM134,
USP29, GUCY2D, ACSBG2, MAU2, TLCD1, MIR1915HG, CTSK, DYRK4, CREB3L4, ZIM2, SLC9B1, PTCHD4, NPEPL1, RSPRY1, GGT1, APEX2, IL17RC, CD164, YJU2B, AP2A1, OLIG3, RPL8, ACOT11, ZNF101, RGS16,
MTERF4, DENND3, C11orf86, DNAJC5, AADAC, RPS28, NUAK2, TMEM150A, KCNJ10, DAPP1, TTC8, ZNF442, PGGT1B, ALPK3, OR13H1, EQTN, GCNT2, CACNB4, CYS1, ZDHHC17, NAGLU, CD59, H2BC6, ECI1, MRPS18B,
EEF1D, GLIS3, EIF3G, GULP1, CHDH, NAPEPLD, TRPV1, P2RX6, LRRC39, PALM3, ANXA3, RPL23AP32, LRRC28, RGPD8, CD27, LSM7, ZIC3, H4C8, H2BC8, KCNAB3, B4GALT7, VPS36, RPL35A, STN1, COL5A1,
DCUN1D2, TAF9B, CPT2, CPAMD8, OR5K3, KPNA4, SLC60A2, LTK, FOXS1, ELOB, ZFYVE26, VIPR2, GGTLC1, POU6F2, ZSCAN5A, CARD8, AFP, ARHGEF17, ZNF800, NECAB3, CABS1, PFKFB3, FANCE, CTNS, FLJ32790,
LOC100128174, PMCH, SLCO1B7, SLPI, LRRC32, CLEC4A, R3HDML, FUCA2, UFSP1, USP54, FJX1, DAAM2, XYLT2, FRMD4A, TEKT5, SLC25A34, RPL35, RAD54B, USP26, RPLP1, TEX9, RPS13, TAS2R9, PTCD3, DNMT3A,
PEAK1, LOC648771, VGLL4, GPR137C, H3C4, ZNF620, LOC493754, ZBTB7A, PCK2, COMMD1, ADAMTS1, RWDD1, DNAI1, ARHGAP6, LOC100294391, PILRB, SLC6A8, COL5A2, SFRP1, PCDHGA3, OSBPL9, TMEM86B, ITGB1BP2, RBIS, MRPS18A,
CFAP46, TEN1, CCDC134, LOC730101, C1S, SPECC1, RAB32, NOP53, SPAM1, THAP7-AS1, DAPK2, RTKN, OTOS, CD82, CYP3A5, PATE2, LIX1, RPL29, TAS2R50, ZIC4, DCBLD2, H2BC9, RPS21, GNRH1, MTMR10,
SMG1P7, MYO1A, CD226, IFT57, IL17RB, TCTN1, PLCH1, H4C5, PEX11A, TTLL3, TTLL10, ARAP1, GGTLC2, EIF2D, FGFR1, RANBP17, ID4, PKP3, SPATA31C1, CTNNA1, JAM2, OR1L4, PLCE1, DEK, RFXAP,
GSN, SGF29, MADCAM1, CALB2, OVGP1

Gene list: pyramidal layer of caudal subiculum
